Organism: Schizosaccharomyces pombe
Source: Gene Ontology annotations
Aspect: molecular function
Evidence codes: IBA biological aspect of ancestor; IEA electronic annotation; IMP mutant phenotype

Genes annotated directly (2):
- pda1: enables, IEA; IBA
- pdb1: enables, IMP PMID:7828917; IEA; IBA

GO term: pyruvate dehydrogenase (acetyl-transferring) activity
Catalysis of the reaction: N(6)-[(R)-lipoyl]-L-lysyl-[protein] + pyruvate + H+ = N(6)-[(R)-S(8)-acetyldihydrolipoyl]-L-lysyl-[protein] + CO2.
Identifier: GO:0004739
Synonyms: pyruvate dehydrogenase (lipoamide) activity
Parent terms: is a oxidoreductase activity, acting on the aldehyde or oxo group of donors, disulfide as acceptor
